# ZNF80 (zinc finger protein 80)

Organism: Homo sapiens
Source: ChEA3 tissue library, prostate
Content: genes co-expressed with the factor in samples of this tissue

Co-expressed genes (300):
SLC35F4, AC005176.2, UPP2, OFCC1, STPG4, RP11-52B19.10, ACMSD, RSPH10B, HERC2P4, AC090958.5, SSUH2, RP11-690I21.3, MRLN, RP11-466F5.6, SIGLEC8, RP11-507M3.1, SP140, ATP2B2, CCNYL2, AOX2P, C3orf86P, EIF2AK3, KCNK12, RP13-512J5.1, RP11-134G8.6,
TBC1D32, TPRX1, PRR13P1, REDIC1, ADCY10, GHRL, ZMYND10, ANKRD18DP, DCLK3, AC007389.1, CLRN1, GRIP2, NT5C1B, PRLH, AC110299.5, RSPH10B2, CPO, RPL23AP23, AC016700.6, MTND4P23, FIRRM, QTMAN, CCDC150, ULK4, CLEC4M,
AC110926.4, WDR64, TPM4P1, FANCD2OS, RGPD1, ATP5F1AP10, RPL23AP18, AC011742.3, AC013439.4, NPHP1, M1AP, GPR55, IGSF1, KCTD16, RPSAP22, FER1L5, IL21R, AC144568.4, RP11-301M17.1, KIF9, TMEM89, KLHDC8A, AC092798.2, IRGM, FGD5P1,
AC105402.3, CACNA1E, PCDHB11, EFCAB3, CFAP65, RPSAP26, AC008132.13, PTPRVP, ZNF738, ADH1C, AC006461.2, LCT, CD180, TRIM71, TRPM6, RP11-565P22.6, RP11-585F1.6, CTD-2248H3.1, IYD, DRC7, AC092651.1, SUCLG2P4, SLCO4C1, RP11-175B9.2, AC097523.1,
RP11-565J7.1, DPPA2P2, VSX1, AC213203.1, RP11-365O16.5, RP11-426K3.1, MTND4P11, AC063976.7, RP11-495P10.10, SLC19A3, MTND5P28, BEST2, LILRA6, AC006994.3, LDHAL6CP, CCDC192, LRRC37A11P, CR1, EMX1, ACYP2, RPL23AP87, MIX23P3, HMGN2P28, VWA3B, FAM78B,
FTOP1, SCTR, SMARCE1P6, CHCHD2P5, FMO3, HMGB1P27, BOLA2P2, DUTP6, TMEM132B, UGT3A1, CRISP2, AC109829.1, RP11-480I12.9, TMEM169, PABPC1P11, HHLA2, KIAA2012, MTATP6P13, GPAA1P2, HOXD3, RP11-119J18.1, SIGLEC10, SPINK8, ABCC12, NHLH1,
IHO1, GPA33, TRIM17, SNTG2, AC131097.4, SCN2A, RPL18AP7, AXDND1, RP3-454G6.2, MTCO1P17, ATP5MC2P3, ECEL1P2, IFT70B, AC105402.2, AP000687.1, SLAMF1, AC121251.1, FBLN7, RP11-1029M24.4, SLC22A14, KIF28P, AL353662.1, DCX, MAP3K19, CCDC185,
ZKSCAN7, TACR1, SEC16B, RD3, RP11-349N19.2, SCN5A, GPR75-ASB3, GJC2, ZNF19, SPATA45, ZNF501, MTATP6P26, LYG1, CALN1, RP11-586D19.1, LCE5A, NLRC4, BTN1A1, AC068279.3, RMDN2, HMGN2P20, CTA-215D11.4, RP11-395P16.1, RPL23AP36, OAZ3,
AC073415.2, TPTE2P2, PDCL3P6, VN1R20P, CDK15, ANKRD36BP2, NPR1, CCDC181, KRT18P31, DNAJC27, TMEM150B, MAP10, LBX2, RP11-694I15.7, CXCR2P1, KBTBD12, C1orf146, MTCO1P21, LIMS3, ZNF366, RP11-10K17.3, ADGRE1, ASPRV1, RDH8, LEFTY2,
AC140076.1, ZNF726, TMEM81, PCDHB4, GYPE, AC108463.2, RP11-726G1.1, KCNK2, AC073410.1, INGX, CTA-253N17.1, MTND5P24, CCRL2, CLNK, PLB1, FAM228A, SHQ1, MTND3P2, NLRP11, NXPH2, AC090945.1, TMCO5A, RPL23AP1, UCN, RP11-484L7.1,
AC016577.1, CNIH3, GS1-304P7.2, RP11-894J14.5, NYAP2, ADIPOQ, LINC00680, CHRNA1, AC092835.2, HSD17B13, AC017028.1, CFAP206, RP11-26H16.4, MTND5P35, RFX8, RP11-553K23.2, SLC23A3, AC013264.1, SPATA31C1, CCR3, OTOR, LAMTOR5P1, CDH18, AC012512.1, RP5-1061H20.3,
CCR4, FCGR2C, SUGT1P2, AC007279.2, FTCDNL1, CROCC2, ZNF670, PRRT3, RP11-434D12.1, CCDC148, RP11-562I5.2, ADGRF3, RP11-287D1.3, AC093162.5, RP11-456P18.2, HDAC1P2, GEMIN6, RP11-153I24.5, SETMAR, CD48, GRM2, GNRHR, ARPC3P2, SPMIP3, SWT1
